Organism: Homo sapiens
Source: Harmonizome dataset Pathway Commons Protein-Protein Interactions
Set type: interacting protein
Association: protein-protein associations from low-throughput or high-throughput protein-protein interaction data
Measurement: association by data aggregation

Genes (705):
AAK1, ABCD3, ABL2, ACACA, ACOT8, ACOX1, ACOX3, ACSL3, ACTB, ACTL6A, ACTN4, ACVR1, ACVR1B, ACVR2B, ADAM28, ADCK1, ADK, AFF4, AGO1, AGO3, AGRN, AHNAK, AHRR, AIMP1, AIMP2,
ALB, ALDH3A2, ALDOA, ALPK3, ALYREF, ANAPC5, ANAPC7, ANP32A, ANP32B, ANXA1, ANXA2, AP2A1, AP2A2, AP2B1, AP2M1, APOB, ARAF, ARFGEF2, ARG1, ARNT, ASAH1, ATAD3B, ATF2, ATP2A2, ATP5F1A,
ATP5F1B, ATP5F1C, AURKA, AURKB, AZI2, BCAP31, BCLAF1, BMP2K, BMPR1A, BRAF, BRD3, BRD4, BTK, BYSL, C1QBP, C2CD5, CAD, CALCOCO2, CALR, CAMK1D, CAMK2B, CAMK2D, CAMK2G, CAMKK2, CAPRIN1,
CAPZA1, CAPZB, CAT, CAVIN1, CCNH, CCNT1, CCT2, CCT3, CCT4, CCT6A, CCT7, CDA, CDC37, CDC5L, CDK1, CDK12, CDK13, CDK2, CDK3, CDK5, CDK7, CDK9, CENPF, CHCHD2, CHLSN,
CHMP2A, CKAP4, CLK1, CLTC, CMAS, COL8A1, COPA, COPB1, COPB2, COPE, COPS5, COQ8A, COXFA4, CSE1L, CSK, CSNK1A1, CSNK1D, CSNK1E, CSNK1G3, CSNK2A1, CSNK2A2, CSNK2B, DAP3, DARS1, DCAF1,
DCD, DCK, DCTPP1, DDA1, DDB1, DDOST, DDR1, DDX1, DDX20, DDX21, DDX3X, DDX5, DGCR6, DHX15, DHX57, DHX9, DLAT, DLST, DNAJA2, DNAJC10, DNAJC13, DOK1, DOK2, DSC1, DSG1,
DSP, DST, DYNC1H1, DYNC1I2, DYNC1LI1, DYNC1LI2, DYNLL1, DYRK1A, ECPAS, EEA1, EEF1A2, EEF1D, EEF1G, EEF2, EFTUD2, EGFR, EIF2AK1, EIF2AK4, EIF3A, EIF3B, EIF3C, EIF3CL, EIF3D, EIF3E, EIF3F,
EIF3G, EIF3H, EIF3I, EIF3J, EIF3L, EIF3M, EIF4EBP3, EIF4G1, ELAVL1, ENGASE, ENO1, EPHB1, EPHB2, EPHB4, EPPK1, EPRS1, ERBB2, ERH, ERRFI1, EWSR1, EXOSC10, EZR, FAF1, FAM120A, FAM151B,
FASN, FBXO22, FER, FGFR1, FLG2, FLII, FLNA, FLNB, FNTA, FRYL, FUS, FYN, G3BP1, GAK, GANAB, GAPDH, GAPVD1, GCN1, GEMIN4, GEMIN5, GFPT1, GNL3, GOLGA2, GOLGB1, GORASP2,
GPC4, GPRC5A, GRAMD1A, GRB2, GRWD1, GSK3A, GSK3B, GSN, GTF2I, GTF3C3, GYS1, H1-1, H1-2, H1-3, H2AJ, H2BC15, H2BC21, H4C6, HACD3, HACL2, HADHA, HADHB, HBA2, HCK, HDAC1,
HDAC6, HEBP1, HIPK1, HMGB1, HNRNPA1, HNRNPA2B1, HNRNPA3, HNRNPAB, HNRNPC, HNRNPD, HNRNPDL, HNRNPF, HNRNPH1, HNRNPK, HNRNPL, HNRNPM, HNRNPR, HNRNPU, HNRNPUL1, HNRNPUL2, HRNR, HSD17B4, HSP90AA1, HSP90AB1, HSP90B1,
HSPA1B, HSPA4, HSPA5, HSPA6, HSPA8, HSPA9, HSPB1, HSPD1, HSPH1, HTATSF1, IARS1, IDS, IGF2BP1, IGF2BP3, IKBKE, ILF2, ILF3, INPPL1, IPO7, IQGAP1, ITCH, ITGB4, JAK1, JAK2, JUP,
KARS1, KDM1A, KIT, KLB, KPNB1, KRT1, KRT10, KRT13, KRT14, KRT15, KRT16, KRT17, KRT18, KRT19, KRT2, KRT4, KRT5, KRT6A, KRT6B, KRT7, KRT73, KRT77, KRT78, KRT8, KRT80,
KRT9, KTN1, LAMB2, LARP1, LARP4B, LARS1, LGALS3BP, LIMA1, LIMK1, LIMK2, LMNA, LSM14A, LYN, LYZ, MAMDC2, MAP1B, MAP2K2, MAP3K11, MAP3K2, MAP3K3, MAP3K4, MAP4K2, MAP4K5, MAPK1, MAPK14,
MAPK3, MAPK6, MAPK8, MAPK9, MARK1, MARK2, MARK3, MARK4, MARS1, MATR3, MDN1, MELK, MET, MLEC, MLLT1, MNAT1, MRE11, MRPL12, MRPL17, MRPS22, MRPS23, MRPS28, MRPS35, MSH6, MTOR,
MTREX, MVP, MYBBP1A, MYH10, MYH9, MYL12A, MYL6, NAP1L1, NASP, NAT10, NCK2, NEDD8, NEK11, NEK9, NIP7, NLK, NONO, NOP2, NPM1, NSUN2, NTRK1, NUAK1, NUCLEOLIN, NUDT1, NUMA1,
OBSL1, PABPC1, PABPC4, PAK4, PDE4A, PDHA1, PDHB, PDIA4, PDPK1, PFKP, PGGT1B, PHB1, PIGK, PIM1, PIP4K2C, PKM, PKMYT1, PKN1, PKN2, PKN3, PLEC, PLK4, POLDIP2, POLR1A, POLR1C,
POLR2C, POLR2H, PPIA, PPL, PPP1CA, PPP1CB, PPP1CC, PRDX1, PRKAA1, PRKAA2, PRKAB1, PRKAB2, PRKACA, PRKAG1, PRKAG2, PRKCA, PRKCB, PRKCD, PRKCQ, PRKCSH, PRKD2, PRKDC, PRMT1, PRPF19, PRPF4,
PRPF6, PRPF8, PSMA2, PSMA4, PSMA6, PSMA7, PSMB1, PSMB4, PSMC1, PSMC2, PSMC3, PSMC4, PSMC5, PSMC6, PSMD1, PSMD11, PSMD12, PSMD13, PSMD2, PSMD3, PSMD4, PTBP1, PTK2, PTK2B, PTPN18,
PUF60, QARS, QDPR, RACK1, RAD50, RAN, RANBP2, RANGAP1, RARS1, RBBP7, RBMX, RELB, RHOB, RIPK2, RPL10, RPL10A, RPL11, RPL12, RPL13, RPL13A, RPL14, RPL15, RPL17, RPL18, RPL18A,
RPL19, RPL22, RPL23, RPL23A, RPL24, RPL27, RPL27A, RPL28, RPL29, RPL3, RPL30, RPL31, RPL32, RPL35A, RPL36, RPL37A, RPL4, RPL5, RPL6, RPL7, RPL7A, RPL8, RPLP0, RPLP1, RPLP2,
RPN1, RPN2, RPS10, RPS11, RPS12, RPS13, RPS14, RPS15A, RPS16, RPS18, RPS19, RPS2, RPS20, RPS21, RPS23, RPS24, RPS25, RPS26, RPS27, RPS27L, RPS28, RPS29, RPS3, RPS3A, RPS4X,
RPS5, RPS6, RPS6KA1, RPS6KA2, RPS6KA3, RPS6KA4, RPS6KA6, RPS7, RPS8, RPS9, RPSA, RRBP1, RTCB, RTRAF, RUVBL1, RUVBL2, S100A8, S100A9, SACK1A, SACK1H, SART3, SEC16A, SERBP1, SERPINB12, SET,
SF3A1, SF3B1, SF3B2, SF3B3, SF3B4, SFPQ, SGPL1, SHC1, SIK2, SIK3, SKIC3, SKIC8, SLC25A3, SLC25A4, SLK, SMAD6, SMARCA4, SMC2, SMC4, SMURF2, SNRNP200, SNRNP40, SNRNP70, SNRPA1, SNRPB2,
SNRPD1, SNRPD2, SNRPD3, SNRPE, SPEG, SPR, SPTAN1, SPTBN1, SQSTM1, SRC, SRP14, SRP9, SRPK1, SRRM2, SSB, SSR1, STAU1, STK10, STK16, STK3, STK33, STK4, STRAP, SUB1, SUPT4H1,
SURF4, SYK, SYNCRIP, TANK, TAOK1, TAOK3, TBK1, TBKBP1, TCEAL1, TCP1, TEC, TESK2, TFG, TGFBR1, TGM3, THOC2, THRAP3, TICAM2, TMED1, TMED10, TMED2, TMED7, TMED9, TMEM94, TMX1,
TNFRSF14, TNIK, TNK1, TNK2, TNPO1, TNRC6B, TP53, TP53BP1, TPR, TRIM11, TRIM28, TSLIG3A, TSR1, TTN, TUBA1A, TUBA1B, TUBA1C, TUBA4A, TUBB, TUBB3, TUBB4B, TUFM, TYK2, UBA52, UBASH3B,
UBB, UBC, UBE2O, UBR4, UBR5, ULK3, UPF1, USP11, USP34, USP7, USP9X, UTRN, VCP, WDR5, WEE1, WWP1, WWP2, XPO1, XRCC6, XRN2, YBEY, YBX1, YBX3, YES1, YWHAE,
YWHAG, YWHAQ, YWHAZ, ZNF326, ZRANB2

Set: NQO2
NAD(P)H dehydrogenase, quinone 2. This gene encodes a member of the thioredoxin family of enzymes. It is a cytosolic and ubiquitously expressed flavoprotein that catalyzes the two-electron reduction of quinone substrates and uses dihydronicotinamide riboside as a reducing coenzyme. Mutations in this gene have been associated with neurodegenerative diseases and several cancers. Alternative splicing results in multiple transcript variants. [provided by RefSeq, Mar 2014] (NCBI Entrez Gene Database, 4835)
Link: http://www.ncbi.nlm.nih.gov/gene/4835
